Organism: Homo sapiens
Source: Gene Ontology annotations
Aspect: biological process
Evidence codes: IDA direct assay; IEA electronic annotation; IMP mutant phenotype; TAS traceable author statement

Genes annotated directly (9):
- LRRC8A (leucine rich repeat containing 8 VRAC subunit A): involved in, IMP PMID:24725410; IMP PMID:24790029
- SLC17A5 (solute carrier family 17 member 5): involved in, TAS PMID:10581036
- SLC26A3 (solute carrier family 26 member 3): involved in, TAS PMID:9554749
- SLC26A9 (solute carrier family 26 member 9): involved in, IDA (has input nitrate; has input bromide; has input D-gluconate) PMID:17673510
- SLC4A1 (solute carrier family 4 member 1 (Diego blood group)): involved in, TAS PMID:4027230; IEA
- SLC4A2 (solute carrier family 4 member 2): involved in, TAS PMID:3015590; IEA
- TSPO (translocator protein): involved in, TAS PMID:16822554
- VDAC1 (voltage dependent anion channel 1): involved in, IDA PMID:8420959
- VDAC2 (voltage dependent anion channel 2): involved in, IDA PMID:8420959

Genes annotated directly: involved in, IEA (8):
- SLC4A10 (solute carrier family 4 member 10)
- SLC4A11 (solute carrier family 4 member 11)
- SLC4A3 (solute carrier family 4 member 3)
- SLC4A4 (solute carrier family 4 member 4)
- SLC4A5 (solute carrier family 4 member 5)
- SLC4A7 (solute carrier family 4 member 7)
- SLC4A8 (solute carrier family 4 member 8)
- SLC4A9 (solute carrier family 4 member 9)

Further genes annotated to more specific terms (129):
P2RX5, GABRA5, SLC17A3, BSND, SLC17A7, GABRA6, SLC25A14, SLC39A14, CLIC6, GLRA1, GABRG1, CLCNKB, BEST2, ANO4, TMEM87A, SLC17A8, GLRB, SLC19A1, SLC12A8, CLIC4, SLC12A6, SLC5A8, SLC12A5, GPHRB, ANO7,
SLC1A1, CLCC1, CLCA4, CLIC5, SLC12A7, GABRP, KCNQ1, SLC12A2, PACC1, ANO5, DCD, SLC26A2, CCT8L2, BEST3, CLNS1A, CLCA2, CLIC1, VDAC3, CASR, KCNK2, ANO9, AQP6, CLCA1, MFSD8, GABRQ,
TMC4, SLC12A4, SLC26A5, CFTR, GABRA4, SLC12A9, LRRC8D, CLCNKA, GLRA3, SLC6A2, SLC26A8, SLC6A1, SLC26A10P, MCOLN1, SLC12A1, CLCN2, GABRA3, CLCN4, GABRR3, CLCN6, SLC1A3, SLC1A4, BEST1, APOL1, SLC1A2,
ANO1, GABRA2, GABRB2, LRRC8E, CHGB, SLC26A6, SLC6A14, TTYH1, LRRC8C, SLC5A6, TTYH2, GABRD, CLCN3, CLCN5, ANO10, CLCN7, GLRA2, ANO3, OCA2, SLC26A11, TTYH3, CLIC2, SLC13A1, GABRR1, UCP2,
ANO2, SLC1A7, SLC12A3, SLC26A7, SLC26A1, GABRG3, LRRC8B, GABRB1, GABRA1, ANO6, SLC5A5, SLC25A27, CLIC3, GABRE, OSTM1, SLC17A6, GABRB3, BEST4, KCNK1, MCOLN3, ANO8, SLC26A4, FXYD3, CLCN1, PANX1,
GABRG2, GABRR2, P2RY4, GPHRA

GO term: monoatomic anion transport
The directed movement of a monoatomic anion, into, out of or within a cell, or between cells, by means of some agent such as a transporter or pore. Monatomic anions (also called simple anions) are negatively charged ions consisting of exactly one atom.
Identifier: GO:0006820
Parent terms: is a monoatomic ion transport
Child terms with annotated genes: chloride transport (118); iodide transport (8); monoatomic anion transmembrane transport (136)
